Organism: Macaca mulatta
Source: Gene Ontology annotations
Aspect: biological process
Evidence codes: IBA biological aspect of ancestor; IEA electronic annotation

Genes annotated directly (2):
- BCAS3 (BCAS3 microtubule associated cell migration factor): involved in, IBA
- ATP13A2 (ATPase cation transporting 13A2): involved in, IEA

Further genes annotated to more specific terms (72):
- VMP1 (vacuole membrane protein 1)
- UBQLN1 (ubiquilin 1)
- GABARAP (GABA type A receptor-associated protein)
- LRBA (LPS responsive beige-like anchor protein)
- ATG7 (autophagy related 7)
- ATG12 (autophagy related 12)
- RAB33B (RAB33B, member RAS oncogene family)
- ATG4C (autophagy related 4C cysteine peptidase)
- RAB19 (RAB19, member RAS oncogene family)
- GABARAPL2 (GABA type A receptor associated protein like 2)
- ATG14 (autophagy related 14)
- LOC702827 (gamma-aminobutyric acid receptor-associated protein)
- ATG4A (autophagy related 4A cysteine peptidase)
- LOC114669717 (ras-related protein Rab-1B)
- TCIRG1 (T cell immune regulator 1, ATPase H+ transporting V0 subunit a3)
- WIPI2 (WD repeat domain, phosphoinositide interacting 2)
- RAB23 (RAB23, member RAS oncogene family)
- AMBRA1 (autophagy and beclin 1 regulator 1)
- TRIM32 (tripartite motif containing 32)
- CLN3 (CLN3 lysosomal/endosomal transmembrane protein, battenin)
- AP4M1 (adaptor related protein complex 4 subunit mu 1)
- BECN1 (beclin 1)
- ATG9B (autophagy related 9B)
- RAB33A (RAB33A, member RAS oncogene family)
- ATG3 (autophagy related 3)
- EMC6 (ER membrane protein complex subunit 6)
- DNAJC16 (DnaJ heat shock protein family (Hsp40) member C16)
- STING1 (stimulator of interferon response cGAMP interactor 1)
- WIPI1 (WD repeat domain, phosphoinositide interacting 1)
- ATG2A (autophagy related 2A)
- IRGQ (immunity related GTPase Q)
- ATG16L1 (autophagy related 16 like 1)
- ULK1 (unc-51 like autophagy activating kinase 1)
- ATG4B (autophagy related 4B cysteine peptidase)
- SMURF1 (SMAD specific E3 ubiquitin protein ligase 1)
- PACS2 (phosphofurin acidic cluster sorting protein 2)
- ATG101 (autophagy related 101)
- F7C0Z6
- RUFY4 (RUN and FYVE domain containing 4)
- ATP2A2 (ATPase sarcoplasmic/endoplasmic reticulum Ca2+ transporting 2)
- MAP1LC3C (microtubule associated protein 1 light chain 3 gamma)
- ATG4D (autophagy related 4D cysteine peptidase)
- PIK3C3 (phosphatidylinositol 3-kinase catalytic subunit type 3)
- MAP1LC3A (microtubule associated protein 1 light chain 3 alpha)
- TOM1 (target of myb1 membrane trafficking protein)
- RAB1B (RAB1B, member RAS oncogene family)
- RAB1A (RAB1A, member RAS oncogene family)
- TP53INP1 (tumor protein p53 inducible nuclear protein 1)
- LOC697670 (endosome/lysosome-associated apoptosis and autophagy regulator 1)
- BECN2 (beclin 2)
- ULK2 (unc-51 like autophagy activating kinase 2)
- STX1B (syntaxin 1B)
- TP53INP2 (tumor protein p53 inducible nuclear protein 2)
- ATG16L2 (autophagy related 16 like 2)
- F7HI62
- ULK3 (unc-51 like kinase 3)
- ATG9A (autophagy related 9A)
- WDR45 (WD repeat domain 45)
- TMEM41B (transmembrane protein 41B)
- ATG10 (autophagy related 10)
- ARFIP2 (ADP ribosylation factor interacting protein 2)
- MAP1LC3B (microtubule associated protein 1 light chain 3 beta)
- RAB7A (RAB7A, member RAS oncogene family)
- ATG5 (autophagy related 5)
- ATG13 (autophagy related 13)
- ATG2B (autophagy related 2B)
- UBQLN2 (ubiquilin 2)
- WDR45B (WD repeat domain 45B)
- GABARAPL1 (GABA type A receptor associated protein like 1)
- LOC700142 (endosome/lysosome-associated apoptosis and autophagy regulator 1)
- TRAF6 (TNF receptor associated factor 6)
- RB1CC1 (RB1 inducible coiled-coil 1)

GO term: autophagosome organization
A process that is carried out at the cellular level which results in the assembly, arrangement of constituent parts, or disassembly of an autophagosome.
Identifier: GO:1905037
Synonyms: autophagic vacuole organization
Parent terms: is a vacuole organization; part of macroautophagy
Child terms with annotated genes: autophagosome assembly (70); regulation of autophagosome size (3)
